Organism: Macaca mulatta
Source: Gene Ontology annotations
Aspect: biological process
Evidence codes: IEA electronic annotation

Genes annotated directly (1):
- CYP2U1 (cytochrome P450 family 2 subfamily U member 1): involved in, IEA

GO term: omega-hydroxylase P450 pathway
The chemical reactions and pathways by which arachidonic acid is converted to other compounds initially by omega-hydroxylation.
Identifier: GO:0097267
Synonyms: P450 omega-hydroxylase pathway
Parent terms: is a arachidonate metabolic process
